# Cerebellar Hemiataxia

Organism: Homo sapiens
Source: DisGeNET, curated associations
Class: Sign or Symptom

Associated genes (4):
- RFC1 (replication factor C subunit 1): score 0.30; CTD; 1 papers
- RPL27A (ribosomal protein L27a): score 0.30; CTD; 1 papers
- SCN8A (sodium voltage-gated channel alpha subunit 8): score 0.30; CTD; 1 papers
- SNX14 (sorting nexin 14): score 0.30; CTD; 1 papers

UMLS: C0750994
